negative regulation of protein localization to cell tip
Schizosaccharomyces pombe, Gene Ontology annotations

Any process that stops, prevents or reduces the frequency, rate or extent of protein localization to cell tip.

Identifier: GO:1903067
Synonyms: down regulation of protein localisation to cell tip; down regulation of protein localization to cell tip; down-regulation of protein localisation to cell tip; down-regulation of protein localization to cell tip; downregulation of protein localisation to cell tip; downregulation of protein localization to cell tip
Parent terms: is a regulation of protein localization to cell tip; is a negative regulation of protein localization
Regulates: negatively regulates protein localization to cell tip
Aspect: biological process
Evidence codes: IMP mutant phenotype

Genes annotated directly (1):
- pom1 (DYRK family cell polarity protein kinase Pom1): involved in, IMP (has input cdr2) PMID:19474792
